# Phosphatidylinositols

Organism: Homo sapiens
Source: Harmonizome dataset CTD Gene-Chemical Interactions
Set type: chemical
Association: gene-chemical associations by manual literature curation
Measurement: association by literature curation

Genes (17):
- ADRA1A (adrenoceptor alpha 1A)
- ADRA1B (adrenoceptor alpha 1B)
- APOA1 (apolipoprotein A1)
- CFTR (CF transmembrane conductance regulator)
- CHRM1 (cholinergic receptor muscarinic 1)
- EDN1 (endothelin 1)
- EDN2 (endothelin 2)
- EDN3 (endothelin 3)
- F2 (coagulation factor II, thrombin)
- GNAS (GNAS complex locus)
- GPBAR1 (G protein-coupled bile acid receptor 1)
- GRM5 (glutamate metabotropic receptor 5)
- HRH1 (histamine receptor H1)
- MAPK1 (mitogen-activated protein kinase 1)
- MAPK3 (mitogen-activated protein kinase 3)
- PTAFR (platelet activating factor receptor)
- RGS4 (regulator of G protein signaling 4)

Link: http://ctdbase.org/detail.go?type=chem&acc=D010716
